Organism: Homo sapiens
Source: GeneSigDB
Tissue: Breast
Study organism: Human
Platform: Custom cDNA Array
Source paper: PMID 17099726, SuppTable11

Genes (244):
PPP2R3A, SGCB, PARD3, MST1R, ASNS, POSTN, RASGRP1, CYP1B1, IFI16, HHEX, GAGE2D, GAGE12G, VCAN, DAPK1, ABCA1, WDR44, TFF1, CDKN1A, PRSS23, PMEL, TUBB, ADGRL2, CD69, PTPRF, USP4,
IGHG1, COL5A1, TYR, FABP3, UBE2C, EPAS1, GADD45A, KCNK2, RGCC, TIMP2, PTPRM, NR4A3, S100A2, FIS1, CSF1, FXYD3, SLCO4C1, APOH, NIPAL3, THBS2, CLEC2B, MIF, PDGFC, ERBB3, NR1H2,
MBOAT7, PIK3R1, CCL21, MCAM, TXNRD1, CDH11, MARCKS, CKS2, TPR, RGS2, TMEM50B, MYB, SSBP2, RAB31, SDHA, SFRP1, NTN4, CRYM, ELAVL2, PXK, TGFBR3, ARRDC4, FOLH1, CD68, TACR1,
GLRX, SDC2, ICAM3, PRAME, EMP3, MTA3, SOD2, ARHGDIB, MAGEA6, DCT, FHL2, TYRP1, CRLF1, MAP7, PLK1, ITM2A, ADGRB3, NT5E, THBD, KLF9, HOXB2, HSPA8, SPP1, WRN, RASGRF1,
GNAI1, PRKD3, SGK1, IL32, VEGFC, MAN1A1, MAF, POLD3, SLC35G2, MAGEA12, PLAT, MT2A, FOLR1, TNFRSF11B, RBL1, LCP2, H2AC6, GALNT3, GABBR2, MITF, ADGRF4, TMEM98, CKS1B, MARCKSL1, HSPA2,
LUM, SLC29A1, PPP1R3F, IRF8, CDK2, CDH1, HMGA1, AGT, SQSTM1, CTHRC1, BCHE, MCU, XIST, MGST1, KLRC3, TIMP3, VAMP8, GEM, EGFL7, SH2D1A, TFRC, TAT, GPC3, H2BC21, EGR1,
SPRY1, CHST11, CDK1, LAMA4, ST3GAL5, PBDC1, ETV4, EDNRB, PCDHA6, NPAS2, GHR, NRG1, CD3D, SPTSSB, VLDLR, SLC1A5, SELENOP, N4BP2L1, IL6, GYG2, PDZK1IP1, PLA2R1, ZNF232, CD53, KLRK1,
TNNI3K, SLC6A8, IL33R, CDC42EP2, FGG, DTL, ELMO1, LTBP3, IGF1R, MLANA, DLC1, GBE1, HMOX1, HLF, H4C15, PTPN3, ARPC1B, IQGAP2, C11orf68, MT1X, CGA, A2M, CAPG, FBXO5, IFI44,
TP53INP1, PLAU, ITGB2, DUSP1, CASP7, LCP1, LPAR6, SCD, IL1RAP, HSPA1L, VHL, HIF1A, GATA3, SEMA4C, LINC00472, SERPINF1, IGFBP1, MAGEA5P, ZFP90, TCEAL9, LAMA1, SNAI2, PLA2G15, CDC6, LIX1L,
DMWD, FBXO11, DPYSL2, BTRC, CD47, PDGFRA, MARS1, FILIP1L, PLOD2, ITGA4, CCN1, BNC2, PABPC4, WNT5A, PHLDA1, CCND1, NEK2, ABI3BP, RGP1

Signature: Breast_HernandezVargas07_313genes
Supplementary Table 1. Induced (m) and suppressed (k) genes in MCF7 and MDAMB-231 cells after exposure to docetaxel
